FACT complex
Macaca mulatta, Gene Ontology annotations

A histone chaperone complex that facilitates nucleosome disassembly and reassembly upon DNA or RNA polymerase passage.

Identifier: GO:0035101
Synonyms: Facilitates chromatin transcription complex
Parent terms: is a transcription elongation factor complex; part of chromatin
Aspect: cellular component
Evidence codes: IBA biological aspect of ancestor; IEA electronic annotation

Genes annotated directly (4):
- MMS22L (MMS22 like, DNA repair protein): colocalizes with, IEA
- SSRP1 (structure specific recognition protein 1): part of, IEA; IBA
- SUPT16H (SPT16 homolog, facilitates chromatin remodeling subunit): part of, IBA; IEA
- TONSL (tonsoku like, DNA repair protein): colocalizes with, IEA
